# transcription regulator activator activity (GO:0140537)

Organism: Homo sapiens
Source: miEAA, GO Annotations indirect mature

microRNAs (200):
hsa-let-7b-5p, hsa-let-7c-5p, hsa-miR-106a-3p, hsa-miR-106a-5p, hsa-miR-106b-3p, hsa-miR-106b-5p, hsa-miR-107, hsa-miR-10b-5p, hsa-miR-124-3p, hsa-miR-126-3p, hsa-miR-1260b, hsa-miR-1277-5p, hsa-miR-128-3p, hsa-miR-129-5p, hsa-miR-1297, hsa-miR-1301-3p, hsa-miR-130a-3p, hsa-miR-130b-3p, hsa-miR-132-3p, hsa-miR-1322, hsa-miR-133b, hsa-miR-138-1-3p, hsa-miR-138-5p, hsa-miR-142-5p, hsa-miR-145-5p,
hsa-miR-151a-3p, hsa-miR-153-5p, hsa-miR-155-3p, hsa-miR-155-5p, hsa-miR-15b-5p, hsa-miR-17-5p, hsa-miR-181a-5p, hsa-miR-181b-5p, hsa-miR-181c-5p, hsa-miR-186-5p, hsa-miR-18a-5p, hsa-miR-18b-5p, hsa-miR-190a-3p, hsa-miR-1910-3p, hsa-miR-192-5p, hsa-miR-193b-3p, hsa-miR-196b-5p, hsa-miR-199a-5p, hsa-miR-199b-5p, hsa-miR-200a-5p, hsa-miR-200b-5p, hsa-miR-200c-3p, hsa-miR-200c-5p, hsa-miR-203a-3p, hsa-miR-203b-3p,
hsa-miR-204-5p, hsa-miR-20a-5p, hsa-miR-20b-5p, hsa-miR-21-5p, hsa-miR-210-3p, hsa-miR-215-5p, hsa-miR-216a-5p, hsa-miR-217-5p, hsa-miR-22-3p, hsa-miR-221-3p, hsa-miR-23a-3p, hsa-miR-23b-3p, hsa-miR-2682-5p, hsa-miR-26a-5p, hsa-miR-26b-5p, hsa-miR-27a-3p, hsa-miR-299-5p, hsa-miR-29c-3p, hsa-miR-301a-3p, hsa-miR-3074-3p, hsa-miR-30a-5p, hsa-miR-30b-5p, hsa-miR-30c-5p, hsa-miR-30d-5p, hsa-miR-30e-5p,
hsa-miR-3121-3p, hsa-miR-3124-3p, hsa-miR-3128, hsa-miR-3160-3p, hsa-miR-3175, hsa-miR-3191-3p, hsa-miR-32-3p, hsa-miR-3202, hsa-miR-329-3p, hsa-miR-329-5p, hsa-miR-331-3p, hsa-miR-335-5p, hsa-miR-338-3p, hsa-miR-33a-5p, hsa-miR-34a-3p, hsa-miR-34a-5p, hsa-miR-34b-5p, hsa-miR-3609, hsa-miR-362-3p, hsa-miR-3662, hsa-miR-3668, hsa-miR-3680-3p, hsa-miR-373-3p, hsa-miR-375-3p, hsa-miR-378a-5p,
hsa-miR-3923, hsa-miR-3941, hsa-miR-421, hsa-miR-424-5p, hsa-miR-425-3p, hsa-miR-4271, hsa-miR-4282, hsa-miR-429, hsa-miR-4311, hsa-miR-433-3p, hsa-miR-4418, hsa-miR-4463, hsa-miR-4464, hsa-miR-4465, hsa-miR-4470, hsa-miR-4474-5p, hsa-miR-4487, hsa-miR-4499, hsa-miR-449a, hsa-miR-449b-5p, hsa-miR-449c-5p, hsa-miR-450b-5p, hsa-miR-4524a-3p, hsa-miR-4524b-3p, hsa-miR-4635,
hsa-miR-4640-5p, hsa-miR-4662a-5p, hsa-miR-4668-5p, hsa-miR-4690-3p, hsa-miR-4725-3p, hsa-miR-4726-5p, hsa-miR-4735-3p, hsa-miR-4747-5p, hsa-miR-4748, hsa-miR-4775, hsa-miR-4789-3p, hsa-miR-4799-5p, hsa-miR-484, hsa-miR-485-3p, hsa-miR-485-5p, hsa-miR-494-3p, hsa-miR-497-3p, hsa-miR-5007-5p, hsa-miR-5011-5p, hsa-miR-5047, hsa-miR-507, hsa-miR-5089-3p, hsa-miR-509-3-5p, hsa-miR-509-5p, hsa-miR-5094,
hsa-miR-510-5p, hsa-miR-512-5p, hsa-miR-5196-5p, hsa-miR-519c-3p, hsa-miR-519d-3p, hsa-miR-520c-3p, hsa-miR-526b-5p, hsa-miR-543, hsa-miR-548ah-5p, hsa-miR-548at-5p, hsa-miR-550b-3p, hsa-miR-557, hsa-miR-558, hsa-miR-5585-3p, hsa-miR-5681b, hsa-miR-5685, hsa-miR-5692a, hsa-miR-5693, hsa-miR-576-3p, hsa-miR-582-5p, hsa-miR-589-3p, hsa-miR-600, hsa-miR-603, hsa-miR-6083, hsa-miR-625-3p,
hsa-miR-6508-3p, hsa-miR-6511a-5p, hsa-miR-6516-5p, hsa-miR-6755-5p, hsa-miR-6780b-5p, hsa-miR-6806-5p, hsa-miR-6807-3p, hsa-miR-6808-5p, hsa-miR-6815-3p, hsa-miR-6818-3p, hsa-miR-6893-5p, hsa-miR-7156-3p, hsa-miR-7158-3p, hsa-miR-766-3p, hsa-miR-8055, hsa-miR-8064, hsa-miR-8485, hsa-miR-889-3p, hsa-miR-9-5p, hsa-miR-92a-3p, hsa-miR-92b-5p, hsa-miR-93-5p, hsa-miR-935, hsa-miR-940, hsa-miR-98-5p
